Disease: Angelman syndrome
Species: Homo sapiens
Database: GenCC gene-disease validity submissions
Identifier: MONDO:0007113

Genes (1):
- UBE3A (ubiquitin protein ligase E3A): definitive (autosomal dominant, ClinGen) PMID:8988171 PMID:8988172; strong (autosomal dominant, Labcorp Genetics (formerly Invitae)) PMID:25212744; definitive (autosomal dominant, G2P) PMID:1338769 PMID:7905534; strong (autosomal dominant, PanelApp Australia)
